Transcription factor: TIGD3 (tigger transposable element derived 3)
Species: Homo sapiens
Database: ChEA3 tissue library, osteoblast
Content: genes co-expressed with the factor in samples of this tissue

Co-expressed genes (300):
RXRG, GLS2, DHDH, MESP1, CCL3, STOML3, FGB, TMEM52, PARD6A, CRYBG2, CATSPER1, TNNI3, RBP7, NPM2, COCH, IFNB1, DEFT1P, SERPINB4, ZSCAN16, NUP37, CRLF2, BCL2A1, CHAC2, NUP62CL, RP11-244H18.4,
HMSD, AC073135.3, CCL11, POLR1H, RNASE7, KRT222, PDYN, KHK, WFDC2, KLRC3, BATF3, GNA15, AQP5, NEURL3, LCE1C, GNGT2, BEX2, TREM2, PI3, RP11-158C21.2, SCGB1D2, CXCL11, RHOV, CTSLP1, RHEBL1,
ECSCR, CCM2L, KRT78, CYP4F2, AC131097.4, LINC01556, RLN2, CCL3L1, CLPSL1, ZBBX, RPS2P46, CCL7, NUP35, UQCRFS1, TIMM8A, RPS2P32, LRR1, RP11-452G18.2, RP11-65N13.6, MSMB, GKAP1, PET117, KHDC1L, TMSB15A, AC138517.5,
MIF4GD, RPL7AP66, RPL14P1, ANAPC10, ZAR1, ATP5MC1P4, SDHAF2, POLR2G, TMSB15B, MYT1, TEFM, GPR87, RBMX2, HBQ1, COA3, RPA3, TIMM8B, LRRC26, TCEAL5, RP11-81M19.3, EMG1, ATP23, MRPS31, LHX3, ADGRE1,
OIP5, ISCA2, APOC3, TNFSF10, TRIM51, COPS9, RP11-321C24.4, CH17-13I23.3, RNASEH2C, CCL3L3, APOM, ZNHIT3, SYCE1L, ENHO, B9D1, DEFB4B, RP11-10G12.1, CKLF, LCE1E, GOLM2P1, RPL39L, OR2B6, PHYHIP, TOMM5, RP11-51O6.1,
BEX5, KRT18P50, CSF2, AC007229.3, SETD9, SURF2, ZNHIT2, SPA17, CLDN10, SMPDL3B, PXMP2, CCDC63, DEPDC7, PSMB1, CKS2, AC007969.5, BOLA2, S100A8, OR10Y1P, SMDT1, RP11-343H5.4, HDDC3, CAMK2N2, THYN1, BID,
RANGRF, C11orf98, SNAPIN, FAM184A, LGALS4, APOO, SPATA24, POLR1C, SMIM1, RAMP2, MRPS23, HIKESHI, PHOX2A, ERVK3-1, NKX2-5, RUMY2, NGDN, PEX39, TRMT10C, FAM241B, EID2B, RP11-476I15.6, RP11-108M9.5, S100A2, SYCE3,
HHATL, RP11-345F18.1, ANKRD39, RP11-613M5.2, CRYBA1, CYSRT1, APTX, PPIH, NUDT8, DNAJC17, TMEM256, MED30, MRPL46, AC090498.1, KLRC2, TUBA5P, DLK2, RPS24P8, TIMM17B, NSMCE4A, CPA3, CFAP119, FKBPL, NPM1P10, EXOSC1,
TRIM43B, CENPN, REM2, OLFM3, ETV7, POP5, PSMA2, AC241585.1, MAIP1, KRABD1, EXOSC4, SARNP, C19orf81, RPS3AP47, MRPL27, PSMA5, SLC25A19, PRTFDC1, MRPS22, RTN4IP1, CLEC2A, RNF181, RP5-1055C14.6, IGFL1, ITGA2B,
LYSMD2, GPR19, OTOS, CNFN, CTB-25J19.1, ITGAE, BNIP1, ZNF593, LAMTOR4, HBA1, RPP21, PSMG3, LGALS7, RUMY3, FOXO1B, NDUFA2, LSM6, RPL26L1, IL23R, FAM187A, PFDN4, TMEM38A, GUCA2B, NOX1, RPP38,
RP13-726E6.2, RPSAP14, C2orf78, MRPL18, RP11-573D15.1, RP11-38C17.1, MRPL53, PRAP1, TEN1, RP4-765C7.2, CENPW, NR5A1, INSM2, CTB-70D19.1, PQBP1, RP11-83J16.1, GON7, H2BC9, COA1, MRPL52, MED31, OR2W6P, NDUFS3, PTRH2, EPCAM,
AC245100.1, IFI27L1, RPP30, TRIAP1, TEX13D, SUMO2P17, HINT2, KRT18P27, H4C15, RP11-432M8.9, CCNA1, RPL24P7, HMGN2P31, CENPQ, RP11-156P1.2, UQCRQ, RP11-270C12.3, TLCD1, CALHM6, RPS27P15, LINGO4, TMEM191A, LAGE3, TMPRSS7, RP1-181J22.1
